Organism: Homo sapiens
Source: miEAA, NPInter mature

microRNAs (8):
hsa-miR-138-2-3p hsa-miR-21-3p hsa-miR-320b hsa-miR-320c hsa-miR-320d hsa-miR-4429 hsa-miR-590-3p hsa-miR-668-3p

microRNA set: KIF9-AS1
